Organism: Arabidopsis thaliana
Source: miEAA, miRBase Seed family mature

microRNAs (1):
- ath-miR8168

microRNA set: GGUGCUG
